Gene list: Proximal muscle weakness in lower limbs
Species: Homo sapiens
Database: Enrichr library DisGeNET
Set type: genes associated with a disease
Resource: https://www.disgenet.org

Genes (11):
- ATP7B (ATPase copper transporting beta)
- CHCHD10 (coiled-coil-helix-coiled-coil-helix domain containing 10)
- DMD (dystrophin)
- DYNC1H1 (dynein cytoplasmic 1 heavy chain 1)
- LIPE (lipase E, hormone sensitive type)
- POGLUT1 (protein O-glucosyltransferase 1)
- REEP1 (receptor accessory protein 1)
- SMN1 (survival of motor neuron 1, telomeric)
- TCAP (titin-cap)
- TRIM32 (tripartite motif containing 32)
- VMA21 (vacuolar ATPase assembly factor VMA21)
